isoleucyl-tRNA aminoacylation
Candida parapsilosis CDC317, Gene Ontology annotations

The process of coupling isoleucine to isoleucyl-tRNA, catalyzed by isoleucyl-tRNA synthetase. The isoleucyl-tRNA synthetase is a class-I synthetase. The activated amino acid is transferred to the 2'-OH group of a isoleucine-accetping tRNA. The 2'-O-aminoacyl-tRNA will ultimately migrate to the 3' position via transesterification.

Identifier: GO:0006428
Parent terms: is a tRNA aminoacylation for protein translation
Aspect: biological process
Evidence codes: IEA electronic annotation

Genes annotated directly (1):
- CPAR2_802020 (isoleucine--tRNA ligase): acts upstream of or within, IEA
